Gene list: Autosomal dominant hyper IgE syndrome
Species: Homo sapiens
Database: Enrichr library Rare Diseases AutoRIF Gene Lists
Set type: genes associated with a disease
Resource: https://amp.pharm.mssm.edu/geneshot/

Genes (247):
ABO, ACD, ACR, ADA, ADM, AFM, AFP, AGA, AHR, AICDA, AIDA, AIRE, ANG, ARC, ASL, ASPN, ATM, ATR, BAD, BCL6, BDNF, BID, BROX, BSN, BTK,
C2, C3, C5, C7, CACNA2D2, CAD, CAPS, CAPS2, CARD11, CARD9, CARS1, CASP7, CAST, CCDC88A, CCL11, CCL7, CCR4, CD14, CD19, CD22, CD27, CD274, CD28, CD38, CD4,
CD40, CD44, CD5, CD69, CD80, CD86, CDC42, CFI, CFP, CHEK1, CHIA, CISH, CLSPN, COIL, CR1, CR2, CRP, CTSS, CXCL13, CXCL5, CXCL8, CXCR1, CXCR2, CXCR4, CXCR5,
CYBB, DDIT3, DEFB4A, DOCK3, DOCK8, EDA, EGFR, EOMES, ESD, FAS, FERD3L, FES, FH, FLG, FOXN1, FOXP3, FRY, G6PD, GAA, GAN, GFI1, GRP, HAL, HAMP, HAP1,
HBA1, HIF1A, HLA-B, HP, ICAM1, IFNG, IFNGR1, IKBKB, IKBKG, IL10, IL12RB1, IL13, IL15, IL17C, IL17RA, IL18, IL1RN, IL21, IL21R, IL4, IL6, IRAK2, IRAK4, IRF8, ITCH,
JAK2, JAK3, KCNH2, KCNQ1, KIT, KLRK1, KY, LAT, LBP, LIF, LILRB2, LTA, MAG, MAL, MALT1, MAPKAPK3, MCU, MIA, MISP, MLH1, MMD, MOS, MPO, MSC, MSH2,
MSN, MST1, MUSK, MYD88, NAPB, NAV1, NES, NMB, NMS, NODAL, NTM, NTS, NUCLEOLIN, OAT, OSCAR, PALM, PDC, PEPD, PGM3, PIP, PML, POLE, POLL, POMT1, PRKN,
PRL, PRPS1L1, PSD, PTEN, PTS, RAG1, RAG2, RELA, REN, RHO, RO60, RORC, S100B, SARS1, SCD, SCN5A, SCT, SDC1, SERPING1, SHBG, SLC9A6, SLC9A9, SNRPD1, SNRPD3, SNRPF,
SNRPN, SNX13, SOCS3, SP1, SPINK5, SPP1, SRC, SRI, SSB, SST, STAR, STAT1, STAT2, STAT3, STAT5B, STK4, STRADA, TANK, TBX21, TCF3, TG, TGFBR1, TGFBR2, TIRAP, TLR1,
TLR2, TLR3, TLR4, TLR6, TLR7, TLR9, TNF, TNFRSF13C, TNFSF13B, TNN, TOP2A, TRAF5, TRAF6, TSLP, TTC7A, TTL, TWIST1, TYK2, URAHP, UST, VWF, ZNF341
